cobalamin binding (GO:0031419)
Homo sapiens, miEAA, GO Annotations indirect mature

microRNAs (142):
hsa-miR-557, hsa-miR-6507-3p, hsa-miR-30d-3p, hsa-miR-3130-3p, hsa-miR-4715-3p, hsa-miR-335-5p, hsa-miR-6832-5p, hsa-miR-6880-3p, hsa-miR-4300, hsa-miR-5088-5p, hsa-miR-4775, hsa-miR-125a-3p, hsa-miR-6848-3p, hsa-miR-30a-3p, hsa-miR-411-5p, hsa-miR-3064-3p, hsa-miR-6756-3p, hsa-miR-371a-5p, hsa-miR-5581-5p, hsa-miR-6821-3p, hsa-miR-6808-3p, hsa-miR-125b-5p, hsa-miR-1273h-5p, hsa-miR-208b-5p, hsa-miR-377-3p,
hsa-miR-520d-5p, hsa-miR-718, hsa-miR-8063, hsa-miR-7110-3p, hsa-miR-4763-5p, hsa-miR-758-3p, hsa-miR-373-5p, hsa-miR-6894-3p, hsa-miR-6747-3p, hsa-miR-615-3p, hsa-miR-4753-3p, hsa-miR-766-3p, hsa-miR-6785-5p, hsa-miR-6831-3p, hsa-miR-4659a-5p, hsa-miR-507, hsa-miR-155-5p, hsa-miR-7107-5p, hsa-miR-3909, hsa-miR-19b-1-5p, hsa-miR-6736-3p, hsa-miR-5001-3p, hsa-miR-4510, hsa-miR-6749-3p, hsa-miR-3689c,
hsa-miR-6884-3p, hsa-miR-6779-5p, hsa-miR-186-3p, hsa-miR-3689b-3p, hsa-miR-5590-5p, hsa-miR-372-5p, hsa-miR-30e-3p, hsa-miR-19b-2-5p, hsa-miR-4762-5p, hsa-miR-7854-3p, hsa-miR-6720-5p, hsa-miR-6852-3p, hsa-miR-6883-5p, hsa-miR-6133, hsa-miR-3149, hsa-miR-4728-5p, hsa-miR-6127, hsa-miR-7106-5p, hsa-miR-483-3p, hsa-miR-4716-5p, hsa-miR-6780a-5p, hsa-miR-208a-5p, hsa-miR-4485-5p, hsa-miR-1911-3p, hsa-miR-450b-5p,
hsa-miR-4776-3p, hsa-miR-764, hsa-miR-4721, hsa-miR-1468-5p, hsa-miR-3655, hsa-miR-2052, hsa-miR-4524a-5p, hsa-miR-2113, hsa-miR-26b-5p, hsa-miR-5680, hsa-miR-30b-3p, hsa-miR-6778-3p, hsa-miR-203b-3p, hsa-miR-6873-5p, hsa-miR-665, hsa-miR-150-5p, hsa-miR-18a-3p, hsa-miR-1234-3p, hsa-miR-7153-3p, hsa-miR-8082, hsa-miR-216b-5p, hsa-miR-6826-3p, hsa-miR-371b-5p, hsa-miR-920, hsa-miR-5591-5p,
hsa-miR-4534, hsa-miR-4433a-3p, hsa-miR-378a-5p, hsa-miR-8485, hsa-miR-320e, hsa-miR-524-5p, hsa-miR-6129, hsa-miR-3127-3p, hsa-miR-192-5p, hsa-miR-6790-3p, hsa-miR-342-3p, hsa-miR-4659b-5p, hsa-miR-5010-3p, hsa-miR-3934-5p, hsa-miR-4297, hsa-miR-6849-3p, hsa-miR-4653-3p, hsa-miR-216b-3p, hsa-miR-603, hsa-miR-4524b-5p, hsa-miR-6799-5p, hsa-miR-149-3p, hsa-miR-7158-3p, hsa-miR-6514-5p, hsa-miR-6131,
hsa-miR-590-3p, hsa-miR-19a-5p, hsa-miR-3689a-3p, hsa-miR-6512-3p, hsa-miR-616-5p, hsa-miR-6823-5p, hsa-miR-6843-3p, hsa-miR-4735-5p, hsa-miR-6726-5p, hsa-miR-3663-5p, hsa-miR-130b-5p, hsa-miR-3680-3p, hsa-miR-6130, hsa-miR-6817-3p, hsa-miR-374b-3p, hsa-miR-6873-3p, hsa-miR-129-5p
